Organism: Homo sapiens
Source: miEAA, NPInter mature

microRNAs (4):
hsa-miR-495-3p, hsa-miR-33a-3p, hsa-miR-33b-3p, hsa-miR-5688

microRNA set: PGGT1B
